Organism: Homo sapiens
Source: ChEA3 tissue library, pancreas
Content: genes co-expressed with the factor in samples of this tissue

Co-expressed genes (300):
ZFP64, PLAC1, ANKRD2, RMI2, PPP1CA, NME4, SKP2, SLC39A2, HMBS, TNNC1, SLC47A1, C8orf58, IFITM3, MCRIP2P1, KIF22, MKX, CHST13, C19orf33, CAP2, KISS1, TM7SF2, IFITM2, CLPTM1L, ITLN2, DDB2,
PSG7, PACSIN3, ELAVL1, FANCG, GNRH2, PCID2, RPL37P15, ADISSP, SGO1, RS1, FOXRED1, RNF26, HROB, TEDC2, GALK1, PSG1, TMX2-CTNND1, TSPAN4, IFITM9P, UNG, ETF1P1, PPM1J, MCRS1, TUBB, C1orf185,
VN1R81P, RP11-866E20.1, GGH, RP11-746M1.2, ADAMTSL4, DTYMK, CCNE1, POLA2, TUBA1B, MPTX1, ZNF581, BPHL, TK1, XXBAC-BPG246D15.9, TAS2R12P, SULT1E1, CDCA4, PSG10P, KCNJ5-AS1, MGME1, RPUSD3, CENPV, PRCC, RAD54L, RP11-782K4.1,
AC090774.2, POC1A, CYTH3, H1-1, CKAP2L, PPP4C, PPP1R27, AC009133.22, PROK1, RP1-27C22.1, NMRAL1, GTSE1, KRT18P19, DSN1, KRT8P51, NUTF2, KCNS1, FDPS, KDELR3, PSRC1, FADS3, PLK1, ACAT2, RP11-552E4.3, PFN1P12,
SERBP1P5, RAD51, RP11-85G20.2, RP11-815I9.5, DUS2, KRT18P18, CHRNB1, BAK1, DPF2, FJX1, TPGS2, PRR13P2, MRPS26, TM4SF19, CCDC102A, PIP5K1P1, RFC5, RP11-416N13.1, CDK4, PRMT1, RP5-1099D15.1, RP4-725G10.3, DMKN, ADAM18, KIF24,
KRT8P49, LAMP3, RP11-474L23.3, A4GNT, OPRL1, DHCR7, CENPM, AMOTL2, BTN2A3P, TSBP1, CDT1, FEN1, MT1B, CATSPERZ, SHC1, HNRNPA1P34, RNF5, RITA1, ENO3, MAGEB3, CHST14, RP1-186E20.1, SMYD2, ESPL1, TUBA1C,
RP11-480I12.9, EMC8, MCRIP2P2, MVK, RPS6KB2, BCKDK, MYBL2, AL355480.2, TMEM256P1, SNRPA, GINS2, S100A3, DLK2, AL121657.4, THOC6, SHBG, SERTAD4, FMO4, UBE2Q2P4Y, UBE2Q2P5Y, WRAP53, NELFE, RP11-468N14.4, TACC3, NCAPH,
DCAF4, POLR2E, POTEB, PYM1, ZWINT, MRPS21P7, HMGB1P36, LHX2, PBX4, RPSAP43, TUBAP4, ACY1, KPNA2, NUP93, ZDHHC16, ERAL1, PFN1, ZNF695, RP11-767L7.1, NTAN1, RNF2P1, SHMT1, DYSF, MEAK7, RP11-181D18.4,
TPD52L2, RP11-673D15.7, OR10A5, KRT18P55, SAC3D1, PPP2R5D, AC009237.17, AC009238.7, RP11-841C19.1, RP11-69I13.1, BCL2L12, MRPS21P8, CPNE2, PROSER2, SNX15, TRAIP, CCNF, TROAP, DDX3P2, CLMB, KRT8P41, HSPA9P1, GRINA, CENPO, C19orf48P,
TUBG1, CSTF2, RP3-407E4.2, RP11-316E14.2, CDK2, PKN3, DAGLB, LY6L, NENFP2, KRT8P7, KIFC1, PCDH11X, RP11-174O3.3, AC012501.3, DCPS, ANKRD20A10P, EIF6, RCN2, DIAPH3, MLST8, ARMC7, RP11-697N18.3, UBE2E2, HAUS8, CTNNBIP1,
ALX1, RP11-166N6.1, UBE2T, RNASEH2A, TESMIN, RP11-3K24.3, RP11-146D12.5, SPAM1, AD000091.3, ARHGEF39, CIB2, PHF19, RPL12P14, CEACAMP9, FIBP, PRR3, E2F8, BTNL2, RFXANK, SLX1B, BST1, KRT8P22, H2AX, CDC25A, UBOX5,
OTUB1, MRPL10, MCM5, ATP6V0A4, KIF20A, FAAP24, AC226119.4, CSNK2B, UGT3A2, RPUSD4, ETV4, MCM3, MC5R, UBE2I, MCM2, SIRT3, LARP4P, CNN2, KRT8P13, MEMO1P3, MTBP, RRP7A, GRHPR, METTL2A, UCP2

Transcription factor: ZNF114 (zinc finger protein 114)
